# oxidoreductase activity, acting on the CH-NH2 group of donors, NAD or NADP as acceptor

Organism: Candida parapsilosis CDC317
Source: Gene Ontology annotations
Aspect: molecular function
Evidence codes: IEA electronic annotation

Catalysis of an oxidation-reduction (redox) reaction in which a CH-NH2 group acts as a hydrogen or electron donor and reduces NAD+ or NADP.

Genes annotated directly (2):
- GDH3 (glutamate dehydrogenase (NADP(+))): enables, IEA
- GLT1 (glutamate synthase (NADH)): enables, IEA

Identifier: GO:0016639
Parent terms: is a oxidoreductase activity, acting on the CH-NH2 group of donors
